Disease: primary ciliary dyskinesia 30
Species: Danio rerio
Database: Alliance of Genome Resources disease annotations
Description: A primary ciliary dyskinesia that is characterized by autosomal recessive inheritance with outer dynein arm defect, recurrent upper and lower airway disease, bronchiectasis, nasal blockages, polyps, otitis media, and variable occurence of laterality defects and has material basis in homozygous mutation in the CCDC151 gene on chromosome 19p13.
Identifier: DOID:0110624
Synonyms: CILD30; ODAD3-RELATED CONDITION; primary ciliary dyskinesia 30, with or without situs inversus; primary ciliary dyskinesia 30 without situs inversus
Parent terms: is a primary ciliary dyskinesia
Evidence codes: IEA electronic annotation

Associated genes (1):
- odad3 (outer dynein arm docking complex subunit 3): implicated via orthology, IEA based on ODAD3 (Hsa), Odad3 (Mmu)
